# miR-483-3p.1

Organism: Homo sapiens
Source: TargetScan Human 7.2
Method: predicted from conserved seed matches in 3' UTRs; 8mer sites are usually the strongest, then 7mer-m8 and 7mer-A1

Predicted targets whose best site is 7mer-a1 (22):
ACOT13, CAPRIN1, CCDC85C, DYRK2, FRRS1L, HNRNPR, KCMF1, KRAS, LRRC8C, MEX3C, PMEPA1, POLR2F, RAB15, RAB6B, ROBO2, ROCK1, RPS24, S100A2, SPTSSA, TTPAL, VSIG4, XYLT1

Predicted targets whose best site is 7mer-m8 (83):
AAK1, ABHD14B, AEBP2, AFF1, AHR, AHSA2P, ARHGAP44, BBC3, C4orf54, CDK20, CDK4, CHSY3, CLCN6, CNIH2, CNOT7, COLQ, CYP3A5, DBN1, DCTN3, DDX6, DIP2B, ETV3, EXOC7, FBXO28, FRMPD4,
GAP43, GPC2, HM13, HNRNPA3, IL23R, ITPRIPL1, KRT77, LBH, LCMT2, LUC7L, MDM4, MLLT1, MTMR3, MYO18A, NCBP3, NDOR1, NRGN, NUP62CL, PAM, PCBD2, PEG10, PIP4K2C, PLXND1, PRXL2C, QSOX1,
RAB10, RCAN2, RGS9BP, RNF24, RNF32, RPE, RTF2, RTL5, SDF4, SHB, SHC3, SLC6A6, SMARCD1, SRGAP1, STAT1, STEEP1, STK40, TENM3, TNPO2, TNPO3, TP73, TPM3, TYRO3, U2AF2, UQCRQ,
VPS53, XPO1, ZBTB4, ZCCHC24, ZNF226, ZNF446, ZNF449, ZZEF1

Predicted targets whose best site is 8mer (38):
SS18L2 ABCA9 CPD HSH2D NPFFR1 VPS54 UPF3B NRG1 TAL1 FOSL2 FBXO24 IQSEC2 NHP2 IER5 TGIF2LY SLC18A1 GDF11 ZBTB12 SMC1A MRPL17 RAMP2 KLF7 SEMA3A DAD1 HOMEZ
DCANP1 CTNNB1 AGPAT4 SEC14L2 CTDSPL2 MSL2 TIFAB AC174470.1 TSPAN3 HELLS ATXN1 FGFR2 ISM2
